ClinVar Gene-Phenotype Associations 2025
Organism: Homo sapiens
Source: Harmonizome
SNP-phenotype associations curated by ClinVar users from various sources

## Pyropoikilocytosis
A form of severe hemolytic anemia characterized by erythrocyte morphology reminiscent of that seen in patients after a thermal burn. (Human Phenotype Ontology, HP_0004839)
Genes: SPTA1, SPTB

## Cyanosis
A bluish or purplish discoloration of the skin and mucous membranes due to an increase in the amount of deoxygenated hemoglobin in the blood or a structural defect in the hemoglobin molecule. (Human Phenotype Ontology, HP_0000961)
Genes: HBG2

## Asplenia
Absence (aplasia) of the spleen. (Human Phenotype Ontology, HP_0001746)
Genes: NR2F2

## Megalencephaly
Enlargement of all or parts of the cerebral hemispheres. (Human Phenotype Ontology, HP_0001355)
Genes: PIK3CA

## Pachygyria
A congenital abnormality of the cerebral hemisphere chacterized by unusually thick gyrations (convolutions) of the cerebral cortex. (Human Phenotype Ontology, HP_0001302)
Genes: TUBGCP2

## Cystathioninuria
An elevated urinary concentration of cystathionine. (Human Phenotype Ontology, HP_0003153)
Genes: VSIG2

## Fibrochondrogenesis
Genes: COL11A1, COL11A2

## Chromatinopathy
Genes: TFAP2A

## Hyperlysinemia
An amino acid metabolic disorder that involves an abnormal increase of lysine in the blood. (Human Disease Ontology, DOID_9274)
Genes: AASS

## Hypoglycemia
Genes: G6PC1, SCN9A

## Hypodontia
Genes: EDA, ITPA, LRP6, PAX9

## Ptosis
An eye disease characterized by the drooping or falling of the upper or lower eyelid. (Human Disease Ontology, DOID_0060260)
Genes: PTPN11, RYR1, SOS1, ZFHX4

## Erythroderma
An inflammatory exfoliative dermatosis involving nearly all of the surface of the skin. Erythroderma develops suddenly. A patchy erythema may generalize and spread to affect most of the skin. Scaling may appear in 2-6 days and be accompanied by hot, red, dry skin, malaise, and fever. (Human Phenotype Ontology, HP_0001019)
Genes: SPINK5

## Dyslexia
Genes: DCDC2, DNAAF4

## Epicanthus
A fold of skin starting above the medial aspect of the upper eyelid and arching downward to cover, pass in front of and lateral to the medial canthus. (Human Phenotype Ontology, HP_0000286)
Genes: ACVR1, ATP1A3, KCNQ2

## Bacteremia
An infection that has as part bacteria located in the blood. (Infectious Disease Ontology, IDO_0000506)
Genes: TIRAP

## Micromelia
The presence of abnormally small extremities. (Human Phenotype Ontology, HP_0002983)
Genes: ALPL

## Hemihypertrophy
Overgrowth of only one side of the body. (Human Phenotype Ontology, HP_0001528)
Genes: PIK3CA, RHOA

## Hypohidrosis
Genes: COG6

## Micropenis
Abnormally small penis. At birth, the normal penis is about 3 cm (stretched length from pubic tubercle to tip of penis) with micropenis less than 2.0-2.5 cm. (Human Phenotype Ontology, HP_0000054)
Genes: SRD5A2

## Chondrocalcinosis
An arthritis that has_material_basis_in the accumulation of salt crystals located_in joint. (Human Disease Ontology, DOID_1156)
Genes: ANKH

## Trimethylaminuria
Increased concentration of trimethylamine in the urine. (Human Phenotype Ontology, HP_0003614)
Genes: FMO3

## Arachnodactyly
Abnormally long and slender fingers (spider fingers). (Human Phenotype Ontology, HP_0001166)
Genes: FBN1

## Brachycephaly
An abnormality of skull shape characterized by a decreased anterior-posterior diameter. That is, a cephalic index greater than 81%. Alternatively, an apparently shortened anteroposterior dimension (length) of the head compared to width. (Human Phenotype Ontology, HP_0000248)
Genes: PTPN11

## Hypofibrinogenemia
Decreased concentration of fibrinogen in the blood. (Human Phenotype Ontology, HP_0011900)
Genes: FGA, FGB, FGG

## Hypothyroidism
A deficiency of thyroid hormone. (Experimental Factor Ontology, EFO_0004705)
Genes: IRS4, NKX2-5, PAX8, TBL1X

## Afibrinogenemia
Genes: CFI, FGA, FGB, FGG

## Glycosuria
An increased concentration of glucose in the urine. (Human Phenotype Ontology, HP_0003076)
Genes: HNF1A

## Dysfibrinogenemia
Qualitatively abnormal fibrinogen. (Human Phenotype Ontology, HP_0011901)
Genes: FGA

## Atrichia
Genes: HR

